Set: PMC3070844 F3
Species: Homo sapiens
Database: Enrichr library PFOCR Pathways 2023
Study: PMC3070844
Set type: genes read from a pathway figure of a published paper
Resource: https://pfocr.wikipathways.org/

Genes (10):
- ANXA2 (annexin A2)
- G6PD (glucose-6-phosphate dehydrogenase)
- G6PDX
- HYOU1 (hypoxia up-regulated 1)
- NPM1 (nucleophosmin 1)
- PPP2R1A (protein phosphatase 2 scaffold subunit Aalpha)
- PRDX4 (peroxiredoxin 4)
- SERPINB2 (serpin family B member 2)
- SERPINH1 (serpin family H member 1)
- TALDO1 (transaldolase 1)
